Organism: Mus musculus
Source: Mouse Genome Informatics, Mammalian Phenotype annotations of single-gene genotypes

Genes whose perturbation gives this phenotype (12):
- Cdh23 (cadherin related 23 (otocadherin)): Cdh23<v-bus>/Cdh23<v-bus> PMID:8790740
- Fgfr1 (fibroblast growth factor receptor 1): Fgfr1<tm6Jrt>/Fgfr1<tm6Jrt> PMID:12194867
- Jag2 (jagged 2): Jag2<tm1Grid>/Jag2<tm1Grid> PMID:10080181
- Myo6 (myosin VI): Myo6<chl>/Myo6<chl> PMID:23485424
- Myo7a (myosin VIIA): Myo7a<ewaso>/Myo7a<ewaso> PMID:23251483
- Nr2f1 (nuclear receptor subfamily 2, group F, member 1): Nr2f1<tm1Mjts>/Nr2f1<tm1Mjts> PMID:16914494
- Pcdh15 (protocadherin 15): Pcdh15<av-J>/Pcdh15<av-J> PMID:11124469
- Ptk7 (PTK7 protein tyrosine kinase 7): Ptk7<Gt(Betageo)1Matl>/Ptk7<Gt(Betageo)1Matl> PMID:15229603
- Ptprq (protein tyrosine phosphatase receptor type Q): Ptprq<tm1Bow>/Ptprq<tm1Bow> PMID:14534255; Ptprq<tm2Bow>/Ptprq<tm2Bow> PMID:14534255
- Sec24b (SEC24 homolog B, COPII coat complex component): Sec24b<Y613X>/Sec24b<Y613X> PMID:19966784
- Ush1c (USH1 protein network component harmonin): Ush1c<tm1Xzl>/Ush1c<tm1Xzl> PMID:20211154
- Vangl2 (VANGL planar cell polarity 2): Vangl2<Lp>/Vangl2<Lp> PMID:18296642; Vangl2<tm2.2Mdea>/Vangl2<tm2.2Mdea> PMID:23986237

Phenotype: abnormal orientation of inner hair cell stereociliary bundles
misorientation or rotation of inner hair cell (IHC) stereociliary bundles, resulting in defective planar cell polarity of the inner ear sensory epithelium
Identifier: MP:0004492
Parent terms: is a abnormal orientation of cochlear hair cell stereociliary bundles; is a abnormal inner hair cell stereociliary bundle morphology
